16964388-SuppTable1
Homo sapiens, Harmonizome dataset GeneSigDB Published Gene Signatures

Study: PMID:16964388
Link: http://genesigdb.org/genesigdb/signaturedetail.jsp?signatureId=16964388-SuppTable1
Set type: PubMedID
Association: gene-PubMedID associations by PubMedID of publication reporting gene signature
Measurement: association by data aggregation

Genes (144):
VSIG4, SAA2, RAB38, PRSS1, CDCA2, RPGRIP1, CXCL2, H3C12, PDCD5, ST6GAL2, PCDHB5, H2BC7, AMELY, FOS, CXCL12, H4C15, ASNS, MACROD2, SYCP2, VAMP4, TMEM139, H4C9, GPR27, SCGB1D2, SNRPF,
PTGDS, AHCY, DOCK5, H4C13, MALSU1, LAMC2, GABRE, KLF2, FOLR1, HMGB2, H4C2, MELK, RFC5, PTCHD1, HBB, PIK3R3, UBL5, FOSB, LAMA3, SPC25, LGR5, FAM162A, H2AZ2, GEM, POU5F1,
ZFP36, SOX2, BEX1, BOLA3, ATF3, NDUFA1, KRTCAP3, CD52, HBG2, NUF2, PLEK, CENPN, SCEL, CDCA7, CD36, RARRES1, PAPLN, STYK1, NELL2, CDT1, H2BC8, HBA1, HSPE1, HINT1, QTRT2,
UGT2B7, TLE4, CTSV, SELL, PSPH, DPEP1, ACAT2, PIK3IP1, MFSD6L, ORAI3, PGRMC1, H2BC5, MYCBP, EPCAM, PRSS16, F13A1, LYVE1, SCGB1D1, OSR1, TMEM14B, SOX17, CFD, NDC80, GPR183, BUB1,
GSTP1, SAA1, H1-4, HBG1, MRPS17, SIVA1, TLR8, SSBP1, NR4A2, MAGEF1, SCGB2A1, BIRC5, PCDHB2, SRGN, CCL2, WAC, GSTA1, LAMB3, SLC6A7, H2BC11, PURB, ZNF507, EGR2, ERICH5, SCG5,
CPAMD8, EYA2, TYMS, ASRGL1, H1-2, CKS2, RNFT2, SOCS3, COA6, ADPGK, LDHB, F11R, GUCD1, NR4A1, BEX2, NNMT, AKAP19, ATP5MC3, NR4A3
